PMC9538974-JCB 202111137 TableS3.xlsx-AD16 EX527 Down Genes GO BP-Unnamed 57
Homo sapiens, Enrichr library Rummagene signatures

Study: PMC9538974
Set type: gene sets mined from supplementary tables of open-access papers
Resource: https://rummagene.com/

Labelled down (17):
ACVR1C, ADAMTS4, COL3A1, DKK1, ECHDC1, HMGCR, HMOX1, ID3, IGFBP2, JUNB, NFKBIA, NGFR, PSMB10, PTN, RDH5, SULF2, TWIST2
